microRNA set: amylin receptor complex 1 (GO:0150056)
Species: Homo sapiens
Database: miEAA, GO Annotations indirect mature

microRNAs (10):
hsa-miR-4735-5p, hsa-miR-4424, hsa-miR-525-5p, hsa-miR-29a-3p, hsa-miR-4760-3p, hsa-miR-4698, hsa-miR-4668-3p, hsa-miR-548c-3p, hsa-miR-520a-5p, hsa-miR-8063
